# ZAP70 (zeta chain of T cell receptor associated protein kinase 70)

Organism: Homo sapiens
Source: KEA3, BioGRID 2021 library
Content: binding partners from BioGRID

Interacting proteins (64):
- ABL1 (ABL proto-oncogene 1, non-receptor tyrosine kinase)
- ACP1 (acid phosphatase 1)
- ANAPC11 (anaphase promoting complex subunit 11)
- APP (amyloid beta precursor protein)
- ASB3 (ankyrin repeat and SOCS box containing 3)
- ATRX (ATRX chromatin remodeler)
- CBL (Cbl proto-oncogene)
- CBLB (Cbl proto-oncogene B)
- CBLC (Cbl proto-oncogene C)
- CD247 (CD247 molecule)
- CD38 (CD38 molecule)
- CD3D (CD3 delta subunit of T-cell receptor complex)
- CD3E (CD3 epsilon subunit of T-cell receptor complex)
- CD3G (CD3 gamma subunit of T-cell receptor complex)
- CD4 (CD4 molecule)
- CD5 (CD5 molecule)
- CRK (CRK proto-oncogene, adaptor protein)
- CSK (C-terminal Src kinase)
- DAPK1 (death associated protein kinase 1)
- DBNL (drebrin like)
- EGFR (epidermal growth factor receptor)
- ERBB2 (erb-b2 receptor tyrosine kinase 2)
- ERBB3 (erb-b2 receptor tyrosine kinase 3)
- ERBB4 (erb-b2 receptor tyrosine kinase 4)
- FCRL3 (Fc receptor like 3)
- FYN (FYN proto-oncogene, Src family tyrosine kinase)
- GAB2 (GRB2 associated binding protein 2)
- GRB2 (growth factor receptor bound protein 2)
- HSPA4 (heat shock protein family A (Hsp70) member 4)
- KIT (KIT proto-oncogene, receptor tyrosine kinase)
- LAT (linker for activation of T cells)
- LCK (LCK proto-oncogene, Src family tyrosine kinase)
- LCP2 (lymphocyte cytosolic protein 2)
- LRRK2 (leucine rich repeat kinase 2)
- MET (MET proto-oncogene, receptor tyrosine kinase)
- NDUFB8 (NADH:ubiquinone oxidoreductase subunit B8)
- NR0B2 (nuclear receptor subfamily 0 group B member 2)
- PAG1 (phosphoprotein membrane anchor with glycosphingolipid microdomains 1)
- PEAR1 (platelet endothelial aggregation receptor 1)
- PIK3R1 (phosphoinositide-3-kinase regulatory subunit 1)
- PLCG1 (phospholipase C gamma 1)
- PTPN22 (protein tyrosine phosphatase non-receptor type 22)
- PTPN6 (protein tyrosine phosphatase non-receptor type 6)
- RASA1 (RAS p21 protein activator 1)
- RHOH (ras homolog family member H)
- RNF41 (ring finger protein 41)
- SH3BP2 (SH3 domain binding protein 2)
- SHB (SH2 domain containing adaptor protein B)
- SHC1 (SHC adaptor protein 1)
- SHC3 (SHC adaptor protein 3)
- SIT1 (signaling threshold regulating transmembrane adaptor 1)
- SLA (Src like adaptor)
- SLA2 (Src like adaptor 2)
- TRBC1 (T cell receptor beta constant 1)
- TRBC2 (T cell receptor beta constant 2)
- TUBA1A (tubulin alpha 1a)
- TUBA1B (tubulin alpha 1b)
- TUBB (tubulin beta class I)
- TYROBP (transmembrane immune signaling adaptor TYROBP)
- UBASH3A (ubiquitin associated and SH3 domain containing A)
- USP12 (ubiquitin specific peptidase 12)
- USP2 (ubiquitin specific peptidase 2)
- VAV1 (vav guanine nucleotide exchange factor 1)
- ZAP70 (zeta chain of T cell receptor associated protein kinase 70)
